Relations of Homo sapiens NID1 in MSigDB transcription factor motif sets, through Pathway Commons

NID1 has its expression controlled by MYC; TEAD1.